Organism: Homo sapiens
Source: miEAA, miRTarBase mature

microRNAs (120):
hsa-miR-1199-5p, hsa-miR-1271-3p, hsa-miR-1273h-5p, hsa-miR-130a-3p, hsa-miR-130b-3p, hsa-miR-139-3p, hsa-miR-1470, hsa-miR-149-3p, hsa-miR-150-5p, hsa-miR-1910-3p, hsa-miR-19b-3p, hsa-miR-2116-3p, hsa-miR-214-5p, hsa-miR-218-5p, hsa-miR-2277-3p, hsa-miR-26b-5p, hsa-miR-301a-3p, hsa-miR-301b-3p, hsa-miR-302a-3p, hsa-miR-302b-3p, hsa-miR-302c-3p, hsa-miR-302d-3p, hsa-miR-302e, hsa-miR-30b-3p, hsa-miR-30c-1-3p,
hsa-miR-30c-2-3p, hsa-miR-3116, hsa-miR-3122, hsa-miR-3165, hsa-miR-3183, hsa-miR-3617-5p, hsa-miR-365a-5p, hsa-miR-365b-5p, hsa-miR-3666, hsa-miR-3689a-3p, hsa-miR-3689b-3p, hsa-miR-3689c, hsa-miR-3691-3p, hsa-miR-372-3p, hsa-miR-373-3p, hsa-miR-383-3p, hsa-miR-3909, hsa-miR-3913-5p, hsa-miR-3929, hsa-miR-4295, hsa-miR-4302, hsa-miR-4475, hsa-miR-4478, hsa-miR-450a-1-3p, hsa-miR-4514,
hsa-miR-454-3p, hsa-miR-4639-5p, hsa-miR-4645-3p, hsa-miR-4645-5p, hsa-miR-4663, hsa-miR-4666b, hsa-miR-4667-3p, hsa-miR-4673, hsa-miR-4685-5p, hsa-miR-4686, hsa-miR-4692, hsa-miR-4697-3p, hsa-miR-4709-5p, hsa-miR-4713-5p, hsa-miR-4723-3p, hsa-miR-4728-5p, hsa-miR-4755-3p, hsa-miR-4761-5p, hsa-miR-485-5p, hsa-miR-513a-5p, hsa-miR-519a-3p, hsa-miR-519b-3p, hsa-miR-519c-3p, hsa-miR-520a-3p, hsa-miR-520b-3p,
hsa-miR-520c-3p, hsa-miR-520d-3p, hsa-miR-520e-3p, hsa-miR-532-3p, hsa-miR-542-3p, hsa-miR-548u, hsa-miR-550a-3-5p, hsa-miR-550a-5p, hsa-miR-5581-3p, hsa-miR-5587-5p, hsa-miR-6124, hsa-miR-641, hsa-miR-6511a-5p, hsa-miR-6513-5p, hsa-miR-6514-3p, hsa-miR-661, hsa-miR-671-5p, hsa-miR-6733-3p, hsa-miR-6751-3p, hsa-miR-6769b-3p, hsa-miR-6779-5p, hsa-miR-6780a-5p, hsa-miR-6785-5p, hsa-miR-6788-5p, hsa-miR-6799-5p,
hsa-miR-6804-5p, hsa-miR-6807-5p, hsa-miR-6811-3p, hsa-miR-6814-5p, hsa-miR-6837-5p, hsa-miR-6847-3p, hsa-miR-6852-3p, hsa-miR-6856-3p, hsa-miR-6872-3p, hsa-miR-6880-5p, hsa-miR-6882-3p, hsa-miR-6883-5p, hsa-miR-6884-5p, hsa-miR-7106-5p, hsa-miR-7111-3p, hsa-miR-7113-5p, hsa-miR-7161-5p, hsa-miR-7977, hsa-miR-8071, hsa-miR-887-5p

microRNA set: KLHL21
